Palindromic Rheumatism
Homo sapiens, Harmonizome dataset DisGeNET Gene-Disease Associations

A syndrome that involves sudden and rapidly developing attacks of arthritis with a remission period that results_in no joint damage or symptoms. (Human Disease Ontology, DOID_1166)

Link: https://www.disgenet.org/browser/0/1/0/C0085574
Set type: disease
Association: gene-disease associations curated from genetic association studies
Measurement: genetic association by data aggregation from genome-wide association and other genetic association studies

Genes (14):
AGBL2, CRYGD, HLA-A, STS, PYCARD, TNFRSF1B, MEFV, IL1B, VIM, PTPN22, TNF, TNFRSF1A, PADI4, HLA-DRB1
